Organism: Schizosaccharomyces pombe
Source: Gene Ontology annotations
Aspect: cellular component
Further genes annotated only to more specific terms: 777
Evidence codes: IEA electronic annotation

Genes annotated directly (3):
- ada2 (SAGA complex subunit Ada2): part of, IEA
- laf1 (clr6 L-associated factor 1 Laf1): part of, IEA
- laf2 (Clr6-associated factor 2 Laf2): part of, IEA

GO term: catalytic complex
A protein complex which is capable of catalytic activity.
Identifier: GO:1902494
Synonyms: enzyme complex
Parent terms: is a protein-containing complex
Child terms with annotated genes: phosphopyruvate hydratase complex (2); histone deacetylase complex (41); telomerase holoenzyme complex (11); fatty acid synthase complex (2); proteasome core complex (14); anthranilate synthase complex (2); carbamoyl-phosphate synthase complex (2); 3-isopropylmalate dehydratase complex (1); phenylalanine-tRNA ligase complex (2); sulfite reductase complex (NADPH) (2); aminoacyl-tRNA synthetase multienzyme complex (3); glutamate-cysteine ligase complex (2); dynein complex (5); glutamyl-tRNA(Gln) amidotransferase complex (3); Elg1 RFC-like complex (5); box H/ACA snoRNP complex (4); SUMO activating enzyme complex (2); ribonuclease H2 complex (3); DNA helicase complex (6); elongator holoenzyme complex (6); urease complex (1); glutathione synthase complex (1); tricarboxylic acid cycle heteromeric enzyme complex (6); proton-transporting ATP synthase complex (17); tRNA-specific adenosine-34 deaminase complex (2); cytochrome complex (20); catalytic step 1 spliceosome (5); catalytic step 2 spliceosome (44); glucosidase complex (2); phosphatase complex (21); glutaminase complex (2); ATPase complex (68); endonuclease complex (27); exoribonuclease complex (20); GTPase complex (12); peptidase complex (76); oxidoreductase complex (39); transferase complex (413); DNA repair complex (3)
